GO term: interleukin-27-mediated signaling pathway
Species: Bos taurus
Database: Gene Ontology annotations
Description: The series of molecular signals initiated by interleukin-27 binding to a receptor on the surface of a target cell, and ending with the regulation of a downstream cellular process, e.g. transcription.
Identifier: GO:0070106
Synonyms: IL-27-mediated signaling pathway; IL27RA/IL6ST signaling pathway; interleukin-27-mediated signalling pathway
Parent terms: is a cytokine-mediated signaling pathway
Aspect: biological process
Evidence codes: IBA biological aspect of ancestor; IEA electronic annotation

Genes annotated directly (2):
- IL27RA (interleukin 27 receptor subunit alpha): involved in, IEA
- IL6ST (interleukin 6 cytokine family signal transducer): involved in, IEA

Genes annotated directly: involved in, IBA (4):
- OAS1Y (2',5'-oligoadenylate synthetase 1, 40/46kDa)
- OAS2 (2'-5'-oligoadenylate synthetase 2)
- OAS1X (2',5'-oligoadenylate synthetase 1, 40/46kDa)
- OASL (2'-5'-oligoadenylate synthetase like)
